Organism: Homo sapiens
Source: DSigDB
Evidence: text mining of abstracts

Genes named with it (175):
- ABCA1: PMID 21199332, 22045589, 22450804, 21803870, 20977504, 21175586
- ACE: PMID 24757364, 19566844, 21167546, 23461071, 24974754, 24432781
- ACHE (acetylcholinesterase (Yt blood group)): PMID 22549828, 22050745, 21684223, 20506969, 22580536, 25007531
- ACIN1: PMID 22177234, 23423834, 20585143, 20433225, 22687618
- ACKR5: PMID 20552026, 20385066, 24860835, 22132892, 23049171, 23049171
- ACOX2: PMID 22452333, 21460123, 22923637, 20922534, 24578340, 23435915
- ACP2: PMID 24451638, 21081645, 24607587, 23933388, 23649395, 23228711
- ADCY8: PMID 23638853, 22094061, 21276809, 22178752, 22155625, 21501081
- ADRA1A: PMID 23678596, 20514567, 21387786, 23983947, 23983947, 24157985
- AGT (angiotensinogen): PMID 23305950, 21530874, 23713183, 21362154, 21945604, 24485840
- AKR1B1: PMID 22247333, 23163656, 22936453, 21036386, 24093749
- ALB: PMID 22220582, 25071584, 22305781, 21631610, 22594261, 21607053
- ALDH1B1: PMID 20205700, 20205700, 22574676, 22761303, 22761303, 24696042
- ALOX5: PMID 21770811, 24404388, 20460770, 20522976, 22504036, 22439792
- ARTN: PMID 20298417, 20298417, 21276809, 21276809, 24093749
- ATP1B1: PMID 21691077, 20922534, 23128938, 24037789, 21897223, 22687618
- ATP4A: PMID 24884853, 24466441, 24635401, 23878534, 21350319, 24365863
- ATP8A2: PMID 24971848, 21488691, 21775425, 21603896, 21800315, 20523060
- AURKB: PMID 21667088, 21302967, 20847038, 23817007, 21063107, 20511559
- BBS9: PMID 21381430, 20657485, 22430765, 24976764, 23671655, 24401416
- BDNF-AS: PMID 21366724, 21893340, 20298417, 20298417, 23432085, 21057059
- C5AR1: PMID 24913232, 21238622, 23936562, 24493825, 20519884, 22232416
- CALCA: PMID 21673449, 22510969, 23734637, 20864501, 21272571, 24525842
- CASP1: PMID 21302967, 24200496, 23698058, 22578178, 22683427, 22322153
- CASP3: PMID 23611046, 20008488, 23198931, 23467745, 23734568, 23978101
- CAV3: PMID 21803870, 22542538, 24275509, 21645239, 21645239, 23784544
- CCK: PMID 21549161, 22422667, 24264048, 23537088, 23557907, 24295961
- CCL11: PMID 20962535, 21256726, 22516788, 22516788, 23891862, 20709826
- CCL17: PMID 21398605, 24471058, 22454682, 22454682, 22608296, 22608296
- CCL22: PMID 22431003, 23005594, 23005594, 22454682, 22454682, 21035532
- CCL5: PMID 20385066, 20203300, 19996575, 21035532, 20040740, 22132892
- CD2: PMID 21515037, 23961154, 22430765, 24275509, 20869857
- CD34: PMID 19889729, 23239191, 22935073, 24493825, 22837863
- CD4: PMID 22280069, 20402649, 23071273, 22834904, 21950267, 20650997
- CD40: PMID 21398605, 20095810, 20511559, 20590628, 24012904
- CD63: PMID 23355309, 20718781, 20581771, 23109053, 23450838, 20558998
- CD8A: PMID 20406304, 22037448, 22834904, 21989411, 20650997
- CDH2: PMID 21686228, 23280118, 24447834, 20813885, 23782216
- CDH5: PMID 21857650, 23169049, 23169049, 21989482, 21989482, 24477236
- CDT1: PMID 24476926, 21167571, 22185045, 22185045, 23983947, 23745048
- CHUK (component of inhibitor of nuclear factor kappa B kinase complex): PMID 20233629, 23711852, 23711852, 23711852, 21966524, 21966524
- CMA1: PMID 24179689, 24319003, 20952685, 20383634, 20545757, 23726880
- COX8C: PMID 23379624, 20082628, 23128938, 21718311, 24415870
- CSF2: PMID 21144476, 21384150, 21256726, 20947638, 23024434, 21903133
- CSF2RA: PMID 22220582, 20096283, 23814119, 19923787, 21410689, 20444426
- CXCL10: PMID 20729915, 20040740, 22132892, 22389321, 24648846, 21324712
- CYGB: PMID 21634396, 21618890, 21316152, 21713692, 23129335, 21366359
- CYP2C8: PMID 22851882, 22471748, 24793403, 21366359, 21366359, 20484614
- CYREN: PMID 23517178, 23049577, 22100770, 24694153, 23357244, 23946653
- CYSLTR2: PMID 22153663, 23140085, 22786583, 20187660, 22003888, 20622011
- DDR2: PMID 21957242, 21775425, 21255137, 20166942, 21467703, 21598199
- DHX8: PMID 22463083, 22078271, 21225009, 21036230, 21713689, 21713690
- EDN1 (endothelin 1): PMID 22174987, 21700889, 22094061, 21536328, 22483687, 22483687
- ENPP3: PMID 20581771, 23450838, 20558998, 22722613, 20633031, 21720171
- EPHB2: PMID 21173143, 21469095, 21071626, 21054556, 21733595, 23467745
- ESR1: PMID 20156169, 20562342, 24805361, 20842677, 20097735, 23782309
- F2RL1: PMID 23000623, 24530451, 21430273, 20739601, 22100770, 22379965
- F3: PMID 20411927, 24673528, 24393660, 23001835, 19241168, 24599284
- F9 (coagulation factor IX): PMID 20230276, 21476976, 21879235, 22220582, 25071584, 21417762
- FECH: PMID 22516788, 23918359, 20734328, 20060054, 20607501, 19874915
- FGF13: PMID 22380688, 23225320, 20606467, 20606467, 22535614, 24445475
- FOXC1: PMID 23392237, 21272571, 23197351, 25090640, 24296694
- FOXP3: PMID 22615941, 20082619, 23172359, 21950267, 24468678, 21058959
- GALP: PMID 20206796, 21733682, 23574541, 20128919, 20625987, 23610955
- GCG: PMID 20339509, 24895609, 22035323, 22035323, 20637971, 20637971
- GJA1: PMID 22860057, 22860057, 22159088, 22159088, 24874373
- GLI2 (GLI family zinc finger 2): PMID 23053728, 20921526, 23005594, 24738138, 22304689
- GNE: PMID 21896161, 22830978, 22248726, 24751242, 23817413, 22712758
- HDAC2: PMID 22679019, 22679019, 22679019, 23469282, 23469282
- HECA: PMID 24993302, 19921486, 20228932, 21616548, 21466792, 22429258
- HK1: PMID 21436127, 24247001, 23280118, 20847038, 24388213
- HNMT: PMID 24404388, 19773194, 21488903, 23152756, 20551163, 21040557
- HPD: PMID 22651670, 21800095, 21556691, 20439462, 23199607, 22539132
- HRH2: PMID 20136675, 23214377, 23214377, 22698521, 23077168, 21324537
- HRH3: PMID 22617490, 20384344, 20690643, 23217964, 21133680, 21133680
- HRH4: PMID 22457689, 22189138, 23850674, 21171298, 20012759, 22260722
- HTR2A: PMID 24992089, 21601292, 23678596, 20514567, 23766647, 21387786
- HTR2C: PMID 23766647, 24048386, 23327507, 23983947, 24157985
- HTR4: PMID 24992089, 20709455, 20404009, 22268664, 23380522, 23380522
- ICAM1: PMID 23053728, 21071626, 24913232, 24333719, 22248726, 24460575
- IFNG: PMID 20369852, 21038789, 22586900, 20600518, 23350191, 20510076
- IL10: PMID 22280069, 23603670, 20941613, 24809184, 22034573, 23379624
- IL13: PMID 20425502, 23681823, 20647136, 22619685, 20601050, 24726195
- IL1B: PMID 20304332, 21034865, 21622146, 20423350, 20307638, 20307638
- IL2: PMID 22689678, 21546500, 21083028, 21429214, 21429214, 20510076
- IL27: PMID 23132584, 19907432, 22615941, 23071273, 22649193, 22063299
- IL3: PMID 22702505, 19921486, 19921486, 20228932, 20228932, 19889729
- IL31: PMID 21251449, 21207193, 22433375, 24251414, 24251414, 20428977
- IL33: PMID 22460070, 24205920, 20402649, 22702477, 23071273, 23711851
- IL4: PMID 23399420, 21038789, 20619323, 24610880, 20083183, 24659123
- IL5: PMID 24215486, 23544105, 24659158, 23849630, 21545429, 22272213
- IL6: PMID 18812416, 18812416, 22486186, 20600000, 24014307, 21653231
- INS: PMID 21740902, 22750784, 21183424, 20939831, 22750776, 23922690
- IRF6: PMID 23572231, 23109053, 23379624, 21469095, 23932072, 22582780
- ISYNA1 (inositol-3-phosphate synthase 1): PMID 23326515, 22687724, 22016783, 20510397, 23523906, 23046662
- KIT: PMID 22394590, 23850674, 23743299, 22492208, 23278880, 23278880
- KNG1: PMID 23137438, 24002787, 24733934, 22948461, 24798323, 24262687
- KRT10: PMID 21839070, 20302871, 24709960, 23121507, 23157658
- LCN1 (lipocalin 1): PMID 23685467, 23610955, 22953871, 19969059, 23625419, 20832688
- MAOB (monoamine oxidase B): PMID 23662480, 22204803, 22204803, 20799605, 21873469, 20472064
- MAPK3: PMID 22870296, 20668027, 24577408, 24577408, 20096283, 23071273
- MMEL1: PMID 24698431, 22566571, 22322303, 20538801, 24599284, 23856417
- MMP9: PMID 20214668, 20214668, 21989482, 22309388, 23676309, 20966498
- MPO: PMID 23950582, 19548282, 23917748, 24274479, 20026396, 20487224
- MTG1: PMID 21237145, 22504024, 22022805, 21749919, 22216892, 22356432
- MTR: PMID 23659456, 22678907, 22610560, 22563309, 21573995, 20846244
- NELFCD: PMID 22078271, 23603670, 24215486, 21795673, 22285431, 22106958
- NFKB1: PMID 20008488, 20585891, 20096283, 20530912, 20633593, 20136622
- NFKB2: PMID 20008488, 20865844, 24591741, 20463301, 20955151, 22470478
- NGF: PMID 21248188, 21893340, 19937255, 21176873, 19650770, 19618445
- NONO: PMID 24486025, 24486025, 24767990, 24767990, 24852685, 22991780
- OAT: PMID 22986235, 24519129, 21130145, 21628344, 22952484
- OPTN: PMID 22488408, 22520160, 21614010, 22509915, 20385066, 23742030
- P2RY2: PMID 19608372, 20156169, 23876319, 23789628, 21279380, 21914448
- PAGR1: PMID 21893694, 22095014, 21342027, 20967748, 22595991, 23555941
- PDE4A: PMID 22297114, 24682538, 23766543, 22836619, 21784969, 21784969
- PLA2G1B: PMID 24328813, 23509689, 23922867, 23922867, 23583558, 23589925
- PLA2G4A: PMID 20955151, 22541141, 24142298, 23583558, 23589925, 20607501
- PLXNA3 (plexin A3): PMID 23295903, 22980854, 22686834, 20813885, 21848627
- POLD4: PMID 22722613, 20460770, 22045589, 22450804, 21806874, 22322153
- POMC: PMID 21740902, 21183424, 20939831, 22750776, 22283733, 24292086
- POTEF: PMID 22036726, 25071584, 23099641, 21614010, 24456156, 24578340
- PPARG: PMID 24946558, 21857650, 23161568, 22299535, 21203555, 21756365
- PPP1R12A: PMID 22652200, 23414213, 23784544, 24074453, 24074453
- PPT1: PMID 20051714, 24733934, 22840257, 20724568, 21549161, 20497578
- PRDX2: PMID 20230276, 20392487, 21621591, 24475116, 24475116, 23253152
- PRL: PMID 23513060, 20420486, 22146224, 23766647, 20830317, 24048386
- PRRT2: PMID 22064319, 21297357, 24709960, 24393660, 23791559, 21276809
- PRSS3: PMID 24659158, 22202201, 22523905, 23305950, 21945604, 19883631
- PTGS1: PMID 25065747, 20082628, 21418040, 20955151, 20422358, 23396453
- RAC1: PMID 22465125, 23307871, 23099479, 22950505, 22679019, 24367707
- REG3A: PMID 21549161, 22283733, 21301819, 23326515, 21927981, 21927981
- RHO: PMID 20207974, 24550312, 21800315, 23713183, 23894330, 21697998
- RNASE2 (ribonuclease A family member 2): PMID 21211652, 21767696, 23869165, 21454958, 21454958, 23613512
- RNASE3: PMID 20434897, 23917748, 22016950, 19996575, 23876110, 21767696
- RNASEH2A: PMID 20585891, 22210038, 22210038, 24717804, 23938254, 23938254
- ROCK1: PMID 21417762, 23638866, 21785326, 20402649, 21756365, 20082619
- SELE: PMID 23053728, 22895966, 21767696, 23088768, 23856417
- SGSM3: PMID 22976966, 21276809, 21440028, 20934477, 23418608
- SHBG: PMID 23767828, 23579881, 21165702, 23717010, 22946464, 23578781
- SLC22A3: PMID 23505051, 20562519, 23709238, 23709238, 24471494, 22739622
- SLC25A20: PMID 22561855, 21562095, 20054523, 21870234, 20534833, 21621591
- SLC52A2: PMID 22326166, 19787776, 21686228, 24495018, 25034299
- SLC6A3: PMID 21640733, 22118158, 23438692, 22445882, 19911169, 22192818
- SLC7A1: PMID 23194191, 24027769, 24993120, 23409520, 23082704, 23384786
- SLC8A1: PMID 23713466, 21126331, 21126331, 21858195, 21242252
- SMG1: PMID 20552026, 20546739, 20962535, 23678868, 22217242, 21651969
- SOD1: PMID 20140203, 20538584, 20439462, 24027769, 19846434, 21803946
- SST: PMID 23971186, 22827219, 23392237, 23392237, 20821075, 20607593
- SSTR4: PMID 22465125, 21933692, 22265286, 21772138, 24041961, 23155177
- STAT3: PMID 21806874, 24582310, 24582310, 24582310, 23474485, 22016783
- STIM1: PMID 21126331, 22581748, 22212353, 22952960, 23672459
- SYK: PMID 22130425, 21639869, 21468383, 21134573, 23514766, 21255156
- TACR2 (tachykinin receptor 2): PMID 20622011, 21601015, 24116387, 20963689, 20233629, 20461005
- TAOK1: PMID 20233629, 21966524, 23088768, 20858709, 24402309, 21809375
- TFRC: PMID 20230276, 21756365, 22159088, 22159088, 22281988, 20189822
- TLR2: PMID 21398605, 21438704, 21099203, 19710098, 20040740, 21418040
- TLR4 (toll like receptor 4): PMID 24200058, 21099203, 22581748, 22581748, 21418040, 20943051
- TNF: PMID 21395205, 24925397, 20946015, 24946558, 24594861, 21972057
- TP53: PMID 21269060, 23590216, 22016783, 21966524, 21966524, 21989411
- TPM1: PMID 20861641, 21185070, 21397470, 22032467, 25020639, 21058959
- TPM3: PMID 21081645, 21175423, 23347159, 23220277, 21472207, 22555087
- TPSD1: PMID 23040367, 22041891, 19833466, 24179689, 22778495, 24237068
- TPT1: PMID 20012759, 23104268, 24404387, 22753372, 22753372
- TRAPPC9: PMID 21874665, 24312486, 23869165, 21604966, 21607157, 23922867
- TRH (thyrotropin releasing hormone): PMID 23886382, 22522821, 20426704, 23106615, 23537088
- TSLP: PMID 21841470, 20660708, 24200496, 24510054, 22824089, 24278605
- TYRP1: PMID 21621591, 23082195, 21111738, 21315802, 22975449, 22975449
- UBL4A: PMID 21429214, 20445167, 23773488, 23489295, 20588322, 19911169
- VCAM1: PMID 23053728, 24333719, 24333719, 23782216, 21129471, 22971899
- VEGFA (vascular endothelial growth factor A): PMID 23752185, 24384130, 24384130, 21785326, 22283733, 23665326
- VIP: PMID 23762111, 23197351, 23527803, 20635787, 20346991
- VIPR1: PMID 22034573, 20510637, 20510637, 23225177, 23001835, 20966498
- VTRNA1-1 (vault RNA 1-1): PMID 20497578, 22379965, 25047038, 21846999, 22709240, 22320181
- VWF: PMID 23488545, 23260446, 20956310, 23991205, 22718838, 20538801

Compound: histamine
